Organism: Xenopus tropicalis
Source: Gene Ontology annotations
Aspect: biological process
Further genes annotated only to more specific terms: 468
Evidence codes: IBA biological aspect of ancestor; IEA electronic annotation

Genes annotated directly (2):
- wdpcp (WD repeat containing planar cell polarity effector): involved in, IBA
- cep55 (centrosomal protein 55kDa): involved in, IBA

Genes annotated directly: acts upstream of or within, IEA (6):
- timm44 (translocase of inner mitochondrial membrane 44 homolog)
- kif13b (kinesin family member 13B)
- elfn2 (extracellular leucine-rich repeat and fibronectin type III domain containing 2)
- kif13a (kinesin family member 13A)
- ift122 (intraflagellar transport 122)
- elfn1 (extracellular leucine-rich repeat and fibronectin type III domain containing 1)

GO term: establishment of protein localization
The directed movement of a protein to a specific location.
Identifier: GO:0045184
Synonyms: establishment of protein localisation; protein positioning; protein recruitment
Parent terms: is a establishment of localization
Child terms with annotated genes: protein targeting (76); protein transport (392); establishment of protein localization to extracellular region (22); establishment of protein localization to organelle (139); establishment of protein localization to membrane (104)
